sulfur compound catabolic process
Homo sapiens, Harmonizome dataset GO Biological Process Annotations 2025

The chemical reactions and pathways resulting in the breakdown of compounds that contain sulfur, such as the amino acids methionine and cysteine or the tripeptide glutathione. (Gene Ontology, GO_0044273)

Link: http://amigo.geneontology.org/amigo/term/GO:0044273
Set type: biological process
Association: gene-biological process associations from curated gene annotations
Measurement: association by literature curation

Genes (26):
SOAT1, CHAC2, GPC1, NUDT8, GNS, SUCLG1, NAGLU, DPEP1, GLB1, NUDT19, HPSE, SGSH, MLYCD, GGT7, DPEP2, SUCLA2, FITM2, NUDT7, CHAC1, FMO1, SUCLG2, GGT1, GGT5, MPST, TSTD1,
IDUA
